GO0072218 metanephric ascending thin limb development
Homo sapiens, miEAA, miRWalk GO mature

microRNAs (8):
hsa-miR-106b-5p, hsa-miR-17-5p, hsa-miR-21-5p, hsa-miR-26b-5p, hsa-miR-324-5p, hsa-miR-484, hsa-miR-615-3p, hsa-miR-93-5p
